Disease: chromosome 3q29 microdeletion syndrome
Species: Rattus norvegicus
Database: Alliance of Genome Resources disease annotations
Description: A chromosomal deletion syndrome that has material basis in deletion of the chromosome 3q29 region.
Identifier: DOID:0060419
Synonyms: 3q29 recurrent deletion; 3q subtelomere deletion syndrome; 3qter deletion; microdeletion 3q29 syndrome
Parent terms: is a chromosomal deletion syndrome; is a intellectual disability; is a Developmental Disabilities
Evidence codes: IEA electronic annotation

Associated genes (17):
- Meltf (melanotransferrin): implicated via orthology, IEA based on Tsf2 (Dme)
- Fbxo45 (F-box protein 45): implicated via orthology, IEA based on Fsn (Dme)
- Rdh16 (retinol dehydrogenase 16): implicated via orthology, IEA based on CG8888 (Dme)
- Inhca (inhibitor of carbonic anhydrase): implicated via orthology, IEA based on Tsf2 (Dme)
- Slc51a (solute carrier family 51 member A): implicated via orthology, IEA based on CG6836 (Dme)
- Ltf (lactotransferrin): implicated via orthology, IEA based on Tsf2 (Dme)
- Hsd17b6 (hydroxysteroid (17-beta) dehydrogenase 6): implicated via orthology, IEA based on CG8888 (Dme)
- Dlg1 (discs large MAGUK scaffold protein 1): implicated via orthology, IEA based on dlg1 (Dme)
- Rdh7 (retinol dehydrogenase 7): implicated via orthology, IEA based on CG8888 (Dme)
- Hsd17b2 (hydroxysteroid (17-beta) dehydrogenase 2): implicated via orthology, IEA based on CG8888 (Dme)
- Dlg3 (discs large MAGUK scaffold protein 3): implicated via orthology, IEA based on dlg1 (Dme)
- Bdh1 (3-hydroxybutyrate dehydrogenase 1): implicated via orthology, IEA based on CG8888 (Dme)
- Dlg2 (discs large MAGUK scaffold protein 2): implicated via orthology, IEA based on dlg1 (Dme)
- Tf (transferrin): implicated via orthology, IEA based on Tsf2 (Dme)
- Ncbp2 (nuclear cap binding protein subunit 2): implicated via orthology, IEA based on Cbp20 (Dme)
- Sdr9c7 (short chain dehydrogenase/reductase family 9C, member 7): implicated via orthology, IEA based on CG8888 (Dme)
- Dlg4 (discs large MAGUK scaffold protein 4): implicated via orthology, IEA based on dlg1 (Dme)
